Organism: Gallus gallus
Source: Gene Ontology annotations
Aspect: molecular function
Evidence codes: IEA electronic annotation

Genes annotated directly (2):
- DTX3L: enables, IEA
- RNF168 (ring finger protein 168): enables, IEA

Further genes annotated to more specific terms (6):
G2E3 RNF20 TRIM37 UHRF1 PCGF5 MSL2

GO term: histone ubiquitin ligase activity
Catalysis of the transfer of ubiquitin to a histone substrate.
Identifier: GO:0140852
Parent terms: is a ubiquitin protein ligase activity; is a histone modifying activity
Child terms with annotated genes: histone H2A ubiquitin ligase activity (3); histone H2B ubiquitin ligase activity (2); histone H3 ubiquitin ligase activity (2); histone H4 ubiquitin ligase activity (1)
